PPP1R12C
Homo sapiens, miEAA, NPInter precursor

microRNAs (3):
hsa-mir-24-1, hsa-mir-320a, hsa-mir-98
